Organism: Mus musculus
Source: miEAA, NPInter mature

microRNAs (11):
mmu-miR-1197-3p, mmu-miR-499-5p, mmu-miR-299a-5p, mmu-miR-208a-3p, mmu-miR-1a-3p, mmu-miR-7229-5p, mmu-miR-7a-5p, mmu-miR-6349, mmu-miR-411-3p, mmu-miR-299b-3p, mmu-miR-7b-5p

microRNA set: NONMMUG018938
